Organism: Mus musculus
Source: Mouse Genome Informatics, Mammalian Phenotype annotations of single-gene genotypes

Genes whose perturbation gives this phenotype (25):
- Igf2r (insulin-like growth factor 2 receptor): Igf2r<tm1Wag>/Igf2r<+> PMID:7984240
- Dio3 (deiodinase, iodothyronine type III): Dio3<tm1Stg>/Dio3<tm1Stg> PMID:12399446
- Plagl1 (pleiomorphic adenoma gene-like 1): Plagl1<tm1Jour>/Plagl1<+> PMID:17084362
- Mkrn3 (makorin, ring finger protein, 3): Mkrn3<em1Rhu>/Mkrn3<+> PMID:34692086
- Meg3 (maternally expressed 3): Meg3<Gt(pGTi)216Gos>/Meg3<+> PMID:17014736; Meg3<tm1Jvs>/Meg3<+> PMID:17014736
- Peg10 (paternally expressed 10): Peg10<tm1Fuis>/Peg10<+> PMID:16341224
- Snord116 (small nucleolar RNA, C/D box 116 cluster): Snord116<tm1.1Uta>/Snord116<+>
- Nnat (neuronatin): Nnat<tm1.2Geno>/Nnat<+> PMID:29864031
- Ndn (necdin, MAGE family member): Ndn<tm1Stw>/Ndn<+> PMID:10508517; Ndn<tm2Stw>/Ndn<+> PMID:12629158; Ndn<tm2Stw>/Ndn<+> PMID:10508517; 2 more
- Igf2 (insulin-like growth factor 2): Igf2<tm1Wrk>/Igf2<+> PMID:11017078; Igf2<tm1Rob>/Igf2<+> PMID:1997210; Igf2<tm2Wrk>/Igf2<+> PMID:11743023; 2 more
- Airn (antisense Igf2r RNA): Airn<tm1Dpb>/Airn<tm1Dpb> PMID:11845212; Airn<tm1Dpb>/Airn<+> PMID:11845212
- Snrpn (small nuclear ribonucleoprotein N): Snrpn<tm1Rsnk>/Snrpn<+> PMID:16368707; Snrpn<tm2Cbr>/Snrpn<+> PMID:16368707; Snrpn<tm2Cbr>/Snrpn<tm1Rsnk> PMID:16368707; 1 more
- Gnasas1 (GNAS antisense RNA 1): Gnasas1<tm1Jop>/Gnasas1<+> PMID:16462745; Gnasas1<tm1.1Hju>/Gnasas1<+> PMID:20427744
- Axin1 (axin 1): Axin1<Fu>/Axin1<+> PMID:12601169
- Snord115 (small nucleolar RNA, C/D Box 115 cluster): Snord115<em1Jcav>/Snord115<+> PMID:33016258
- Peg3 (paternally expressed 3): Peg3<tm1Masu>/Peg3<+> PMID:10195900
- Magel2 (MAGE family member L2): Magel2<tm1Stw>/Magel2<tm1Stw> PMID:17893678; Magel2<tm1Stw>/Magel2<+> PMID:19172181
- Mest (mesoderm specific transcript): Mest<tm1Masu>/Mest<+> PMID:12242721; Mest<tm1Masu>/Mest<+> PMID:9771709
- Dlk1 (delta like non-canonical Notch ligand 1): Dlk1<tm1Hsul>/Dlk1<+> PMID:12101250; Dlk1<tm1Srba>/Dlk1<+> PMID:18513163; Dlk1<tm1.2Jvs>/Dlk1<tm1.2Jvs> PMID:23059197
- Sgce (sarcoglycan, epsilon): Sgce<tm1Ygl>/Sgce<tm1Ygl> PMID:16099459
- Kcnq1ot1 (KCNQ1 overlapping transcript 1): Kcnq1ot1<tm1.1Mjh>/Kcnq1ot1<+> PMID:12410230
- Gnas (GNAS complex locus): Gnas<tm2.1Lsw>/Gnas<+> PMID:15811946
- Zfp708 (zinc finger protein 708): Zfp708<em1Dame>/Zfp708<em1Dame> PMID:30846446
- Rasgrf1 (RAS protein-specific guanine nucleotide-releasing factor 1): Rasgrf1<enu1H>/Rasgrf1<+> PMID:12925882; Rasgrf1<enu2H>/Rasgrf1<+> PMID:12925882; Rasgrf1<tm1Toc>/Rasgrf1<+> PMID:9603515
- a (nonagouti): a<m-J>/a<m-J>

Phenotype: maternal imprinting
the establishment of heritable alterations in the activity of a gene that depend on whether it passed through the maternal germline, but that are not encoded by DNA itself
Identifier: MP:0003122
Parent terms: is a genetic imprinting
